cohesin unloader activity
Candida parapsilosis CDC317, Gene Ontology annotations

Facilitating a conformational change to unload a cohesin complex from sister chromatids.

Identifier: GO:0140670
Synonyms: cohesin unloading activity
Parent terms: is a catalytic activity, acting on DNA
Aspect: molecular function
Evidence codes: IEA electronic annotation

Genes annotated directly (1):
- PDS5 (Pds5p): enables, IEA
